Relations of Homo sapiens HSD17B1 in MSigDB transcription factor motif sets, through Pathway Commons

HSD17B1 has its expression controlled by PAX4.